Disease: SM-AHNMD
Species: Xenopus laevis
Database: Alliance of Genome Resources disease annotations
Identifier: DOID:4797
Synonyms: systemic mastocytosis with associated clonal haematological non-mast cell lineage disease; systemic mastocytosis with associated clonal, hematologic non-mast-cell lineage disease
Parent terms: is a systemic mastocytosis
Evidence codes: IEA electronic annotation

Associated genes (2):
- asxl1.L (ASXL transcriptional regulator 1 L homeolog): implicated via orthology, IEA based on ASXL1 (Hsa)
- asxl1.S (ASXL transcriptional regulator 1 S homeolog): implicated via orthology, IEA based on ASXL1 (Hsa)
